PMC6411945-41598 2019 40886 MOESM8 ESM.xlsx-OxPhos Metabolic-Co-transfection Data Set Genes Significantly Down Regulated In Neo-siRNA logFC -0 5 FDR 0 1
Homo sapiens, Enrichr library Rummagene signatures

Study: PMC6411945
Set type: gene sets mined from supplementary tables of open-access papers
Resource: https://rummagene.com/

Labelled down (24):
ACSM2A, ACSM2B, ANGPTL3, ASPA, CA2, GATM, GNAI2, GUCA2A, GUCY2C, HMGCS2, HOGA1, ITIH1, MPC2, NHERF4, NPR2, OAT, P2RY1, PRODH2, PTGES, RDH5, SOAT2, SULT2A1, TMEM86B, URAD
